Organism: Homo sapiens
Source: Alliance of Genome Resources disease annotations
Evidence codes: IAGP association of genotype and phenotype; IEA electronic annotation; IEP expression pattern

Associated genes (6):
- HFE (homeostatic iron regulator): implicated, IAGP PMID:15834437
- HMOX1 (heme oxygenase 1): implicated via orthology, IEA based on Hmox1 (Rno)
- GSTM1 (glutathione S-transferase mu 1): implicated, IAGP PMID:15142875
- MMP9 (matrix metallopeptidase 9): marker via orthology, IEA based on Mmp9 (Rno)
- MTHFR (methylenetetrahydrofolate reductase): implicated, IAGP PMID:24583625
- ADAMTS13 (ADAM metallopeptidase with thrombospondin type 1 motif 13): marker, IEP PMID:12040478

Further genes annotated to more specific terms (1):
- SP110 (SP110 nuclear body protein)

Disease: hepatic veno-occlusive disease
A hepatic vascular disease that is characterized by obstruction of some of the small veins of the liver.
Identifier: DOID:0080177
Synonyms: hepatic veno-occlusive diseases; sinusoidal obstruction syndrome
Parent terms: is a hepatic vascular disease; is a Veno-Occlusive Disease
Child terms with annotated genes: hepatic venoocclusive disease with immunodeficiency (1)
